Relations of Homo sapiens CYP17A1 in MSigDB transcription factor motif sets, through Pathway Commons

CYP17A1 has its expression controlled by CBFA2T2; CBFA2T3; MECOM; NF1; RUNX1; STAT5A.